Organism: Homo sapiens
Source: DIANA-TarBase v9 (part 2 of 2)

Targets supported by HITS-CLIP, continued:
CDC7, DYNC2I1, GLT8D1, SURF4, FAM120C, ENKUR, NLK, PSME1, DENND11, ADCY2, TMED2, ATM, KIDINS220, PPP3CB, R3HDM4, ADGRG6, SCN8A, GNPTAB, RBM27, TMEM97, KLHL2, TUG1, ACSL4, TRIB2, STX4,
RBM39, MCM5, ADGRD1, TTN, PIM3, ZNF770, APAF1, MAP7D3, ENAH, SRP68, SLC35D1, INIP, ATAD2B, BCL9, AKAIN1, RABGAP1L, ZNF267, UPF1, KPNA4, SMC3, BNIP2, PCGF6, MPP7, AGO4, VPS53,
RPL36A-HNRNPH2, PCNX2, NEDD9, TDRD7, SCN1B, CLVS2, RNF216, LY86, LRRTM4, ANKRD26, CDK13, ZNF124, AGBL5, KCNS1, LPCAT3, EDEM2, UVRAG, VLDLR, NBR1, DCN, MED23, MAPK1IP1L, IL6ST, SERPINB1, ARHGEF15,
SHOC1, HNRNPA0, DCTN2, NUDT3, KDM5D, CDK14, AP2B1, GAS7, ANKMY2, SIKE1, C2CD5, MRPS35, FUT9, HMGN4, MYADM, PSD3, CLCN3, ZNF506, ZBTB37, ITPK1, IVD, NUP50, GDE1, SMARCB1, CDH20,
GALC, FMO2, SAR1A, CHL1, APC, NOXA1, JPH4, IAH1, NGLY1, ICE1, KAT2B, TAFA2, ENTPD1, DCPH1, XPNPEP3, MRPL33, SND1, DSEL, NETO2, MAP2K1, TRIM33, ZBTB46, H4C8, SLC41A3, TRNP1,
RRAGA, THAP12, IRF2BP2, THG1L, ABCC5, NFATC3, ZNF230, STEEP1, LRCH2, ADGRL3, OGDHL, PHB2, FBXO34, ATPSCKMT, TTYH3, DUSP16, CYP2U1, NEDD4L, ZNF57, RNF180, DNAJC18, WAC, GRIA2, TOPORS, SRPK2,
UBQLN2, CDK9, RFX1, CCNI2, ZFAND4, DCUN1D5, STK17B, ABHD4, SEC23B, BACH2, SSRP1, HEBP1, GUSB, ATG10, MTUS2, INTS3, DGKI, EHD3, RNF103, CASTOR1, SERPINB2, FHOD3, ACER3, MAP4K4, EHD4,
AK5, DHX35, ANKIB1, CUZD1, AVL9, DNAJC28, TMX4, FGF7, IPO8, MYO5C, SAMD9, ALG8, LMO2, FGFR1OP2, ENSG00000263620, TRAM1L1, CSF3, STXBP5L, TDP2, WHR1, C12orf43, IKZF2, WSB1, SPECC1, PHF8,
SLC35E3, ATP11C, TUBA1A, NDUFB5, ANTXR1, ZNF43, PFN1, AURKA, ESCO2, RSBN1L, ATP6V1H, SELPLG, AFP, LEMD2, TMF1, BMP1, STARD3, UBL3, SCHIP1, WDR1, DYNLT1, CSRNP2, SCN2A, PPP1R11, WNK2,
EFNA2, COL3A1, UNC119B, DNM1L, DDX10, NDUFS8, OPA1, LAMC1, LTA4H, STAT4, ADGRA3, MEGF9, CELSR3, FGF14, STON2, KRAS, STAC, TGFA, RUFY3, KIF5A, CABYR, CYTH3, ENSG00000273217, COL12A1, HACD2,
INPP5A, CHID1, TENM2, NUDCD2, YY1, CTSC, TRUB1, SORT1, DCAF6, DHX9, ABCA2, SLC27A1, HSP90AA1, FAIM2, CDC42BPA, NDUFS4, ARMCX3, SMG5, ROBO2, PIK3R3, APOH, POLA1, TANGO6, TRA2B, PCDHA10,
AP1B1, FRMD4A, GALNT10, LRFN3, NCOA3, SH3GL2, SMAP1, MLLT1, YAP1, EID1, CACNA2D1, FAM20B, MAP2K2, RPS6KB1, SLC10A3, ID2, SLC25A1, ENY2, MAPRE1, LAMP5, TTLL5, GLRA2, CUL1, ANK1, ENSG00000288894,
FUNDC2, C4orf46, NOMO1, UCKL1, SFN, MAPK6, UBA52, SALL4, DHX40, ZMAT2, USF2, COX19, DOCK9, NBEAL1, PHGDH, ELOVL6, ANXA7, MED12L, PCDHAC2, ZC3H12B, RPS18, STXBP5, ZC3H13, GNL2, ADAT1,
ECT2, PELP1, RNF152, KIAA1217, SLC33A1, GLE1, MCTP1, SYNE1, STK26, SYT11, ANLN, ATP6V1E1, GBE1, RALA, TMOD2, DSG2, TMEM47, ANO3, CHIC2, ZNF396, SANBR, SV2B, ANKRD27, IRX2, ZBTB16,
KCNC3, MED20, ACSL3, ENO2, TTL, ATXN10, MAPKAPK5, PALS1, TPM3, DOK6, TOGARAM1, CDKN2AIP, CHSY3, HYAL2, TRMT61B, MACF1, PURG, CLCF1, GPR137C, PGM2L1, ITSN1, WWOX, TP53RK, ANKRD11, RAB31,
IL1R1, AUTS2, SEPSECS, PLAA, CCDC85C, ILF3, TPP1, CADPS, CTCF, SKIDA1, LOXL2, DLG2, RAB10, EPB41L5, HELLS, IPO11, ADAP1, C9orf72, PTPN3, OGFRL1, POPDC1, MAP3K6, LEO1, TAGLN, SMIM10L3,
ATG3, TLK1, TENT4B, RAD51C, GUF1, NEGR1, PDIA5, ENSG00000282034, GNAI1, ENSG00000289763, RAPGEF1, TAP2, CDKAL1, SLITRK2, EGR4, ABCF2, TIMM21, RBMS1, XPOT, SPAST, USP38, ASF1A, SYNGAP1, IFT20, ENSG00000285245,
MIMS2, MRPL20, RIF1, APPL2, CTSA, PALS2, RXRA, PJA1, ANAPC2, EFTUD2, MED4, SLC2A13, UTRN, ABCC8, BARX2, TRPS1, OSBPL6, TEX10, CRTC1, EDN1, KCNQ3, PDE3B, COPG1, SACK1B, NRXN3,
SLC24A2, CNTN1, UBTF, EVL, MRPL9, PKD1, DZIP3, TAF5, BTF3L4, GPR39, MARCHF5, THRB, PRKAR2B, YPEL5, RAB3IP, TFRC, SELENOO, GHITM, RABGAP1, SYNJ2BP-COX16, GK5, ZNF687, ARFGEF3, AXL, NAXD,
NOM1, CNTNAP4, ITPR1, ARHGEF7, HNRNPH3, PTPRB, WHAMM, TRIM24, SCO2, DAZAP1, MRPL13, FGD4, DCUN1D1, POLR3B, TIMCC, LRRK2, ATP1B1, NPM1, MTMR6, GRAMD2B, KLF11, AMOT, NPTN, PIK3CB, CYB561,
ZNF107, CWC25, SH3BGRL2, METTL3, DCK, CREG2, PGAP3, ADGRL4, SEPTIN6, EPC2, SLF2, TBC1D23, PCDH17, CDK2AP1, IFT81, GNAQ, MAP2K4, FAM76A, P3H4, PEA15, ROCK1, SUOX, SLC22A15, ENSG00000264324, VPS13A,
INTS8, PDE10A, ERLEC1, CLTCL1, MAN2A2, SHISA2, PTX3, KLHL22, GIT1, ZNF628, LLPH, NPAS2, NONO, BRPF3, CHAC1, MYO9B, VWA8, INTS10, RMC1, HS3ST3B1, MRTFB, DPY19L2, SHISAL1, INHBB, POLE,
CCDC18, SHPRH, BEX3, NAA50, SNX30, LHFPL2, CP, COL5A1, F2RL1, ABI1, RPL26, ABHD17B, CASP6, TSC22D1, SCN5A, TRPM7, RNF182, E2F7, PDLIM7, VAT1L, SDE2, RAPGEF6, EVI2A, PDK4, PBX1,
ACO1, WDR19, RIMBP2, FAM91A1, AHCYL1, PCDHA2, DSTYK, WIF1, MAFB, NAA25, PCSK5, PDCD10, SRCAP, PNISR, ENSG00000283761, TNR, KCNMA1, FLII, TASP1, NBN, ENSG00000258466, NUMB, EXOC3, ATXN2, BEND6,
NAP1L5, TC2N, CCNB1IP1, ZBTB10, PC, TMEM248, THSD4, ZC3HAV1, ACADVL, PNMA8C, ENSG00000288550, SLC35B2, SHANK2, CD109, DLG5, SLC4A5, ZNF22, EGFL8, MAGI3, DPF2, VAPA, RAB5B, EIF1AY, RBBP6, CLCN4,
CROT, CPLANE1, SMURF1, ST8SIA2, CCDC66, SLC35G2, PPT2-EGFL8, ADAMTS9, CSRP1, ZDHHC17, SLC30A6, PHKA1, HARS2, ZNF140, TPST2, PSMG1, EGR3, NDUFV2, ATXN2L, ZNF18, PEAK1, SLC30A9, RBM24, ERN1, ENSG00000254692,
PLOD1, ANXA1, MGLL, DEAF1, CCNY, MACO1, OXCT1, OSBPL9, PJA2, UBL7, REG1B, SLCO1A2, GABRA4, SMIM14, HACL2, CYRIA, RSL24D1, LZIC, PCDHA1, ATG2A, IVNS1ABP, MANSC1, POLR3D, ASB2, ACVRL1,
DNAJC5, RUVBL1, KCNC2, LRRC8A, SELENOT, RNF213, PRICKLE2, DSC2, TBC1D4, WDR62, BLOC1S5-TXNDC5, ALG9, COG3, ABAT, GSN, JAKMIP1, MLLT3, MTURN, CTRB1, DR1, DNAJC7, VPS37A, MMP3, KCNJ9, SUCO,
SLC26A2, METRNL, SPATA20, BORA, ICAM5, MSL2, ADSS2, SNRNP70, SLC17A6, NSUN6, CMTM6, ZYG11B, PXMP2, H2AC17, GART, UBXN7, YDJC, FAM220A, TMEM132A, CABIN1, KL, LGMN, CALB2, TOM1, PPEF1,
SEZ6L, STC2, GLUL, CKB, TOR1A, PRDM4, GPM6B, PYGO1, AGFG1, RALGAPA2, N4BP2, HSPA2, OLFM1, RCOR1, PCDHGB3, GNE, ZNF516, PCDHGA3, FAM169A, GCC2, MPV17, NPTX2, APH1B, CASC3, CUL4A,
WBP2, FRY, RABGEF1, MSANTD4, CCN2, ARL5A, LRFN5, ZNF652, NEDD4, CDS2, MCM9, FTSJ3, VAMP3, FLOT1, GATD1, EPS15, PDIK1L, GAD2, SF3A2, USP47, SOCS6, SNX5, TBC1D9B, ANGEL1, PCSK1,
PHACTR3, PCDHA13, GRB2, SLC6A14, PNRC1, PDE7B, PRMT9, CNTN4, NCAN, NBPF8, MAGI1, ARPC5, ENSG00000261732, KNL1, PTGR1, PPAT, NUP43, PLEKHA3, PLEKHM3, ZFTA, SMC2, ARHGEF26, MED29, WNK3, ERICH3,
IPO9, WNT5A, CSF1R, ZNF398, FAM20C, PIMREG, RBM3, ABHD10, HNRNPM, ICA1, ZNF827, PON2, NR3C2, IFT46, ENSG00000260537, KIF4B, MKS1, CFAP68, PSIP1, RORB, IFT22, FKBP3, PSME3IP1, PSME4, MMP2,
BMPR1B, ARHGEF10, TMEM106B, RNF128, NCEH1, FLT1, TNC, GLIPR1L2, H2AC4, SORL1, FASTKD3, UBA6, THADA, NOG, HECW1, ZNF32, ARMH3, NIPSNAP1, PLEKHA6, SGTA, LRP2, NMNAT2, GCA, SWSAP1, SMARCAD1,
NHERF2, SMURF2, MPPED1, POLR3A, MTUS1, COL6A2, DNAJB12, NXPH4, APLP2, H3C8, SSR3, GPX7, SIAH1, VWA5A, BACH1, DHX30, TRPC7, POMK, RNF115, ENSG00000288591, RIMKLB, MTERF3, MKKS, CSMD3, MOCOS,
JAZF1, UBA1, FSCN1, COL6A1, C19orf53, DNAJC3, IL12A, SEC23IP, RTKN, SLC6A1, HERC3, PHKB, RRP15, KBTBD3, ALS2, PCDHGA12, ANKS1A, JAG2, C5orf22, TRAK2, LAMTOR5, KDF1, PLEKHA8, RFTN1, TBR1,
GLDN, AC079447.1, TRAPPC11, TSPYL5

Targets supported by HITS-CLIP, Luciferase Reporter Assay, PAR-CLIP (2):
CREB1, RORA

Targets supported by HITS-CLIP, PAR-CLIP (1092):
AAK1, AARS1, ABCA1, ABCF1, ABHD13, ABHD17C, ABHD2, ABL1, ABL2, ABRAXAS2, ACAP2, ACTB, ACTL6A, ACTN1, ACTN4, ACVR2B, ADCY1, ADD1, ADGRL1, ADM, ADNP, AEBP2, AFF1, AFF4, AGAP1,
AGO1, AGO2, AGO3, AKAP12, AKAP13, ALG13, AMOTL1, ANAPC16, ANAPC7, ANKFY1, ANKHD1-EIF4EBP3, ANKRD13C, ANKRD17, ANKRD18A, ANKRD28, ANKRD33B, ANKRD44, ANO10, ANP32A, ANXA2, AP1G1, AP3B1, AP3D1, AP3S1, APH1A,
APP, APPL1, AREG, ARF1, ARF6, ARFGAP2, ARFGEF2, ARFIP2, ARHGAP12, ARHGAP18, ARHGAP29, ARHGAP35, ARHGEF3, ARID1A, ARID2, ARID4B, ARK2N, ARL1, ARL3, ARL4C, ARL6IP5, ARMC6, ARPP19, ASAP1, ASAP2,
ASH1L, ASPH, ASXL1, ATAD2, ATF2, ATF7IP, ATIC, ATL3, ATN1, ATP2A2, ATP2B4, ATP5F1E, ATXN7L3, AUP1, AXIN1, BABAM2, BAG6, BAK1, BAZ1B, BBX, BCL11A, BCL2L1, BCL9L, BCLAF1, BCOR,
BHLHE40, BIRC5, BIRC6, BLTP1, BLTP2, BLTP3A, BMAL2, BMI1, BMPR2, BOD1L1, BPNT2, BPTF, BRCA2, BRD1, BRD2, BRIX1, BRPF1, BRWD1, BSDC1, BTBD10, BTBD3, BTG1, BTRC, BUB3, C2CD3,
C6orf62, CALM1, CALM3, CALU, CAMK2N1, CAMSAP1, CAND1, CANT1, CANX, CASP3, CBFA2T2, CCDC186, CCDC6, CCNB1, CCND1, CCNG1, CCNT2, CCP110, CCT2, CCT3, CCT5, CCT7, CD44, CD59, CDC20,
CDC27, CDC42, CDC50A, CDH1, CDH2, CDK12, CDK16, CDK6, CDK8, CDV3, CEBPB, CELF1, CEMIP2, CENPF, CEP20, CEP350, CEP95, CHD4, CHD7, CHD8, CHD9, CHMP1B, CHN1, CHRAC1, CHST15,
CHTF8, CHTOP, CIAO2A, CIT, CKAP5, CLASP1, CLIC4, CLSPN, CLTB, CLTC, CLUH, CMC2, CMIP, CNBP, CNIH1, CNOT1, CNOT11, CNOT4, CNOT6, CNOT9, COBLL1, COPB1, COPE, COPS2, COQ10B,
CPEB2, CPEB3, CPEB4, CPNE3, CRAMP1, CREBBP, CRKL, CS, CSDE1, CSE1L, CSNK1D, CSNK1G3, CTBP1, CTDSPL2, CTNNB1, CUL3, CYFIP2, DARS2, DCAF10, DCAF12, DCAF7, DCBLD2, DCHS1, DCP1A, DCP2,
DCTN1, DCTN4, DCTPP1, DCUN1D4, DDB1, DDOST, DDR1, DDX18, DDX42, DENND1B, DENND5B, DESI2, DGKH, DHX15, DHX16, DHX33, DHX36, DHX8, DIAPH1, DICER1, DIS3L, DKK1, DLST, DMXL2, DNA2,
DNAJA1, DNAJB14, DNAJC21, DNAJC27, DOCK10, DOCK5, DOT1L, DPY19L1, DPYSL2, DRC4, DSP, DST, DSTN, DUSP3, DUSP5, DUSP7, DYNC1H1, E2F3, EEA1, EEF2K, EFR3A, EGLN1, EHMT2, EI24, EIF1,
EIF1AX, EIF2A, EIF3B, EIF3I, EIF3J, EIF3M, EIF4A2, EIF4A3, EIF4G1, EIF4G2, ELF1, ELF2, ELL, EMC9, EML4, EMP2, ENO1, ENSG00000257390, ENSG00000284292, EP300, EPC1, EPCAM, ERBIN, ERC1, ERO1A,
ESD, ESR1, ESYT2, ETV3, ETV5, EVI5, EXT1, EXTL2, EYA4, EZR, FAM117B, FAM120A, FAM135A, FAM168B, FANCD2, FAR1, FARSB, FASN, FASTKD5, FAT1, FAU, FBN1, FBN2, FBN3, FBXL4,
FBXO11, FBXO21, FBXO22, FBXO33, FBXO38, FBXO41, FBXO5, FBXW11, FBXW2, FBXW7, FBXW8, FCGBP, FEM1B, FEM1C, FER, FHIP2A, FIP1L1, FLNA, FLNB, FMNL3, FNDC3B, FNIP1, FOSL2, FOXJ3, FOXN2,
FOXP2, FRA10AC1, FRAS1, FREM2, FRMD6, FRYL, FUBP1, FXR1, GALNT1, GALNT11, GAN, GBF1, GCH1, GCLM, GEMIN8, GHR, GID4, GIGYF1, GJA1, GLCCI1, GLCE, GLOD4, GLYR1, GNB1, GNB2,
GNG12, GOLGA4, GON4L, GPAA1, GPATCH11, GPATCH2L, GPRIN3, GRN, GTF2F1, GTF3C4, GTPBP10, GTSF1, GUCY1A1, H2AZ2, HACE1, HADHB, HAT1, HBP1, HCFC2, HDAC1, HDAC9, HDIP1, HEATR5B, HECTD1, HELB,
HERC2, HES1, HIBCH, HIF1A, HIPK1, HIPK2, HK1, HMGB2, HMGCS1, HMMR, HNRNPA2B1, HNRNPF, HNRNPR, HP1BP3, HPCAL1, HSD17B12, HSPA4, HSPA4L, HSPA9, HSPG2, HUWE1, HYCC2, HYOU1, IARS1, IER5,
IFFO2, IFI30, IGF1R, ILRUN, INF2, INO80, INO80D, INSIG1, INTS2, INTU, IPO5, IPO7, IQGAP1, ITCH, ITFG1, ITGA5, ITPR3, ITPRID2, ITSN2, JADE2, JAK1, JAK2, JOSD1, KANSL1, KAT14,
KAT6A, KAT6B, KATNAL1, KBTBD2, KBTBD6, KCTD15, KDM1A, KDM2A, KDM5C, KIAA0040, KIAA0232, KIAA0319L, KIAA1586, KIF14, KIF18B, KIF1B, KIF5B, KIFAP3, KLF5, KLHDC3, KLHL15, KLHL21, KLHL28, KMT2A, KMT2B,
KMT2C, KMT2D, KMT2E, KPNB1, KRR1, KTI12, KTN1, LAMB3, LAMP1, LAMTOR3, LARP4, LATS2, LDHA, LEMD3, LIMA1, LIN52, LIN7C, LLGL1, LMNB1, LMNB2, LMTK2, LNPEP, LOC128125822, LRCH3, LRFN4,
LRP5, LRP8, LRRC49, LRRFIP2, LSM14A, LTAP1, LTBP1, LUZP1, MADD, MAN1A2, MANBAL, MAP3K4, MAP3K7, MAP4, MAP4K3, MAP4K5, MAPK1, MAPK8, MAPRE2, MARCHF7, MARK3, MAST2, MAT2A, MATCAP2, MAX,
MBD5, MBNL1, MBNL2, MBOAT2, MBP, MBTD1, MCFD2, MCU, MDM2, MED12, MED13, MED13L, MEF2A, MEF2D, MEST, MET, METTL14, MFAP1, MFN2, MGA, MGAT4B, MIDEAS, MIDN, MIEF1, MIER3,
MKI67, MKNK2, MLLT10, MLXIP, MMS19, MOB1A, MOB3A, MON2, MORF4L1, MORF4L2, MPRIP, MROH1, MRPL58, MRPS2, MRRF, MSANTD7, MSH6, MSL1, MT-CO1, MTCL2, MTF1, MTHFD2, MTMR9, MTPN, MYCBP2,
MYH14, MYH9, MYO5A, MYOF, MZT1, NAA15, NAA60, NAB1, NAMPT, NAPB, NBEAL2, NCK1, NCKAP1, NCOA2, NCOA4, NCOA6, NCOR2, NDFIP1, NECAB1, NEK7, NEK9, NELFCD, NEO1, NET1, NF1,
NFAT5, NFIA, NFIB, NFS1, NKRF, NLGN1, NLN, NNT, NOL4L, NOL9, NOLC1, NR1D2, NR2C1, NR2C2, NR4A2, NR6A1, NRAS, NRIP1, NSD1, NSD3, NUFIP2, NUP155, NUP188, NUP205, NUP210,
NUP62, NUP98, OBI1, OGA, OGDH, OGT, ONECUT2, OSER1, OSGIN2, OTUD1, OTUD3, PABPC3, PABPC4, PABPN1, PAFAH1B1, PAFAH1B2, PALM2AKAP2, PANK3, PAPOLA, PAPSS1, PARP6, PATJ, PAWR, PAXBP1, PAXIP1,
PBXIP1, PCBP2, PCYOX1, PDE8A, PDHA1, PDLIM5, PDS5B, PEBP1, PEG10, PGGT1B, PGRMC2, PHC2, PHC3, PHF19, PHF3, PHIP, PHLDA1, PI15, PICALM, PIEZO1, PIGM, PIKFYVE, PITPNA, PITPNM3, PKM,
PKN2, PKP4, PLEC, PLEKHA1, PLIN3, PLXNB2, PNP, POLH, POLR1F, POP1, POU2F1, PPFIA1, PPFIBP1, PPM1A, PPP1CC, PPP1R12B, PPP1R15B, PPP1R2, PPP1R9A, PPP2CB, PPP2R5D, PPP3CA, PPP3R1, PPP6R3, PPTC7,
PRC1, PREX1, PRICKLE1, PRKAA1, PRKDC, PRMT5, PRPF31, PRPF4, PRPF40A, PRPF8, PRR14L, PRRC2A, PRRC2C, PSAP, PSEN1, PSMA5, PSMC2, PSMC4, PSMD1, PSMD2, PSME3, PSMG2, PTAR1, PTBP1, PTBP3,
PTCD3, PTEN, PTGFRN, PTGS2, PTPN1, PTPN11, PTPN12, PTPN13, PTPN14, PTPRJ, PUM1, PUM2, PURA, PURB, PWP1, QKI, QSER1, RAB11FIP2, RAB21, RAB5A, RAB5C, RAB7A, RAB8B, RABEP1, RABGGTB,
RAC1, RAD23B, RAE1, RAN, RANBP6, RANGAP1, RAP2C, RAPGEF2, RB1CC1, RBBP5, RBFOX2, RBIS, RBM10, RBM25, RBM26, RBM48, RBSN, RC3H2, RCC2, RFX7, RGL1, RGS17, RHOB, RHOBTB3, RICTOR,
RIMOC1, RLIG1, RLIM, RNF11, RNF20, RNF217, RNF31, RO60, RPL38, RPL5, RPS20, RPS21, RPS5, RPS6KA3, RPTOR, RRM1, RRM2B, RTRAF, RXRB, S100PBP, SACM1L, SAP30L, SAR1B, SARS1, SBF2,
SBNO1, SBNO2, SCO1, SDCBP, SDF4, SEC16A, SEC24A, SEC24C, SEC61G, SECISBP2L, SELENOF, SELENON, SEMA3C, SEMA4C, SEMA7A, SEPTIN2, SEPTIN9, SERINC3, SERPINE1, SETD5, SF3A1, SF3B1, SF3B3, SF3B6, SFPQ,
SGMS2, SH3GLB1, SH3PXD2A, SHC1, SHOC2, SIAH2, SIX4, SLAIN2, SLBP, SLC16A1, SLC25A16, SLC25A25, SLC25A46, SLC30A1, SLC30A7, SLC35E1, SLC38A1, SLC5A3, SLC7A5, SMAD4, SMARCA4, SMARCC2, SMC4, SMG1, SMG7,
SNN, SNRNP200, SNX13, SNX19, SOCS5, SON, SOS2, SP1, SPART, SPECC1L, SPEN, SPIN1, SPIN4, SPPL3, SPRED2, SPTAN1, SPTBN1, SPTLC1, SPTSSA, SREK1, SRGAP3, SRRM2, SRSF2, SRSF3, SRSF8,
SS18, STARD3NL, STIL, STIP1, STK38, STK4, STOML2, STRBP, STRN, STRN3, STT3B, SUGP2, SUN1, SUPT16H, SUPT6H, SUPT7L, SVIL, SYF2, SYMPK, SYNCRIP, SYNRG, SYT14, TAF1, TAF3, TAGLN2,
TALDO1, TANC2, TANK, TAOK1, TARS1, TAX1BP1, TBC1D10B, TBC1D13, TBC1D15, TBC1D9, TBCD, TBCEL, TBL1XR1, TCF12, TCF4, TCF7L2, TCP1, TCTN3, TEAD1, TECPR2, TENM3, TES, TET2, TEX2, TFAP2A,
TFB2M, TFDP1, TFPI, TGOLN2, THAP4, THBS1, THRAP3, TIA1, TJP1, TLN1, TM9SF3, TMCC1, TMED7, TMED8, TMEM127, TMEM33, TMEM59, TMOD3, TMPO, TMTC1, TNIK, TNIP1, TNKS, TNRC6B, TOB1,
TOMM70, TOP3A, TOR1AIP2, TPGS2, TPR, TPX2, TRAM1, TRIM16, TRIM23, TRIO, TRIP12, TRMT5, TRRAP, TSC22D2, TSR1, TTI1, TUBB, TUBB4B, TUBG1, TUBGCP3, TULP4, TXN2, TXNDC5, TYW1B, TYW5,
UBA3, UBAP2, UBE2C, UBE2D2, UBE2D3, UBE2O, UBE2V2, UBE2W, UBE2Z, UBE3A, UBFD1, UBQLN1, UBQLN4, UBR4, UBR5, UFL1, UGCG, UHMK1, UNC5C, UQCRC2, URB1, USO1, USP15, USP2, USP22,
USP24, USP28, USP31, USP37, USP4, USP6, VANGL1, VAPB, VCAN, VIM, VIRMA, VPS13B, VPS13C, VPS35, VPS39, VPS4A, VPS50, VPS54, WARS1, WASL, WDFY3, WDR26, WDR33, WDR43, WIPI2,
WLS, WNK1, WTAP, XPO1, XPO5, XRCC5, XRCC6, YJU2, YKT6, YME1L1, YTHDF2, YTHDF3, YWHAE, YWHAG, YWHAQ, YWHAZ, ZBTB2, ZBTB20, ZBTB24, ZBTB34, ZBTB4, ZBTB41, ZBTB5, ZBTB7B, ZC2HC1A,
ZC3H12C, ZC3H14, ZC3H4, ZCCHC10, ZFAND5, ZFC3H1, ZFHX3, ZFHX4, ZFP91, ZFR, ZHX1, ZIC5, ZMIZ1, ZMYM2, ZMYM5, ZMYND11, ZNF121, ZNF146, ZNF148, ZNF207, ZNF268, ZNF292, ZNF304, ZNF335, ZNF367,
ZNF407, ZNF451, ZNF462, ZNF532, ZNF605, ZNF609, ZNF623, ZNF639, ZNF711, ZNF749, ZNF780B, ZNF805, ZNF888, ZNFX1, ZNRF3, ZSCAN12, ZYX

Targets supported by HITS-CLIP, PAR-CLIP, qCLASH (6):
MYC, HMGA2, PIM1, RAB2A, PIP4K2A, PNMA1

Targets supported by HITS-CLIP, qCLASH (8):
- CERK (ceramide kinase)
- ENSG00000267228
- FSTL1 (follistatin like 1)
- FUS (FUS DNA/RNA binding protein)
- KCMF1 (potassium channel modulatory factor 1)
- PABPC1 (poly(A) binding protein cytoplasmic 1)
- PPM1H (protein phosphatase, Mg2+/Mn2+ dependent 1H)
- SCD (stearoyl-CoA desaturase)

Targets supported by Luciferase Reporter Assay (3):
SRC, G6PC1, PCK1

Targets supported by PAR-CLIP (848):
AAR2, AASS, ABCC1, ACADS, ACO2, ACOT7, ACTG1, ACTR8, ADAM11, ADAMTS3, ADO, AEN, AGTRAP, AHNAK, AIRIM, AKIRIN1, AKIRIN2, AKNA, AKR1A1, AKT2, ALAS1, ALDH1A3, ALG11, ALKBH5, ALOX5,
AMDHD1, ANKRD13A, ANKRD29, ANKRD40, AP1S3, AP2M1, AP3M1, AP5M1, APCDD1, APEH, APOL6, ARAF, ARHGAP19, ARHGAP23, ARHGAP26, ARHGAP27, ARHGAP39, ARHGAP5, ARHGDIA, ARHGDIB, ARHGEF5, ARID3A, ARID3B, ARL6IP4, ARRB1,
ARRDC3, ARRDC4, ASB7, ASPHD2, ATF3, ATF6, ATP13A3, ATP1A3, ATP2A3, ATP5F1B, ATP6V1A, ATP7A, BACE2, BAG5, BAHCC1, BAHD1, BBC3, BCORL1, BEND3, BET1, BIRC2, BLOC1S2, BLOC1S6, BMP8A, BNC2,
BORCS7, BRF2, BRMS1, BTBD2, BTF3, BUB1B, C11orf58, C11orf96, C18orf54, C2CD2, C2CD2L, C6orf132, CABLES1, CACUL1, CAMSAP3, CAP1, CARM1, CASP7, CBFB, CBLL1, CBX4, CCDC126, CCDC30, CCDC47, CCDC9,
CCT6B, CD4, CD74, CD83, CDC123, CDC37, CDCA5, CDH3, CDK17, CDK4, CDK5RAP2, CENPL, CENPP, CEP170B, CEP85, CHAMP1, CHD5, CHML, CHRNA5, CIC, CIP2A, CITED4, CLDND1, CLEC2D, CLK3,
CLPP, CLTA, CMSS1, CNN2, CNOT3, CNPPD1, CNPY2, COL19A1, COLGALT1, COMMD2, COMMD8, COMMD9, COPS6, COPS7B, COPZ1, COX20, COX6A1, COX6B1, COX8A, CREB3L2, CRK, CRTAP, CSNK1E, CSNK2A2, CSPG4,
CTDNEP1, CTDSP1, CTNNA1, CTSL, CUX1, CYP26B1, DAG1, DAZAP2, DCAF1, DCAF8L2, DDA1, DDX11, DDX17, DDX23, DDX41, DDX54, DECR2, DEF8, DENND4B, DERL2, DFFA, DGKE, DHRS7, DKC1, DLG1,
DLL3, DMAP1, DMTF1, DNAAF5, DNAJA3, DNAJB4, DNAJC1, DNHD1, DOLPP1, DSC3, DSN1, DUSP23, DUSP6, DVL2, DYNC2LI1, DYNLRB1, E2F2, E2F8, EBF1, EBF3, ECE1, EEFSEC, EFNA1, EGFL7, EHD1,
EIF2AK2, EIF3F, EIF4A1, EIF5A, EIF6, ELAVL1, ELMO2, ELOC, EMC6, EMG1, ENSA, ENSG00000255730, ENSG00000270299, ENTPD4, EOGT, EPB41L4A, EPDR1, EPHA2, EPHB3, EPHB4, EPN1, EREG, ERF, ERG28, ERGIC2,
ERICH1, ERRFI1, ESRRA, ESS2, ETHE1, EWSR1, EXD2, EXOC6B, EXOC8, EXOSC3, EXPH5, EXT2, EYA1, EYA3, FAH, FAM111A, FAM168A, FAM177B, FAM204A, FAM78A, FAM81A, FAM81B, FANCI, FBL, FBLL1,
FBXL14, FBXO48, FCHSD1, FIGN, FITM2, FLI1, FLNC, FMO4, FNIP2, FOXO3, FOXP3, FOXRED1, FRK, FUBP3, FURIN, GABRB3, GALNTL6, GANAB, GAPT, GAREM2, GARRE1, GAS6, GCC1, GCM1, GDAP1,
GDI2, GDPD5, GFPT1, GGA3, GID8, GJB2, GLRX3, GLS, GM2A, GNB1L, GNPDA1, GOSR1, GOT1, GPC4, GPR65, GRSF1, GSE1, GTF2B, GTF3C5, GXYLT1, H1-0, H1-4, H2BC1, H3-3B, HAS3,
HAUS5, HDGF, HDHD5, HDLBP, HEATR3, HECA, HELZ2, HINT1, HK2, HMGB1, HMX3, HNRNPUL1, HOOK2, HOOK3, HOXA9, HRAS, HSDL1, HSF2, HSH2D, HSP90AB1, HSPA13, HSPA1A, HSPA1B, ICMT, IFIT3,
IFT140, IGF2BP1, IGF2BP2, ILF2, ILK, IMPDH2, INKA2, INTS1, IP6K1, IQCE, IRF6, IRF7, ITGA3, ITGB1, ITGB4, ITPRIPL1, JCAD, JKAMP, JMJD4, JPH1, JPT1, KANSL2, KANSL3, KAT5, KBTBD7,
KBTBD8, KCNH2, KCNH5, KCTD1, KDM7A, KHDRBS1, KIAA0753, KIAA1549, KIF26A, KLC1, KLC2, KLF13, KLHL11, KLHL38, KLHL42, KLK7, KMT5A, KPNA2, KRIT1, KSR2, LAMA5, LAMP2, LATS1, LCA5, LCT,
LDHB, LEF1, LETM1, LGALS3BP, LIMK2, LIN28A, LIN7B, LIPA, LMAN2, LONP1, LRRC47, LRRC57, LSG1, LTBP4, LTBR, LY6E, LY75, LYN, LYRM2, LZTS2, MAB21L1, MACROH2A1, MAGOH, MAML3, MAN1A1,
MAN2B1, MAP1LC3B2, MAP1S, MAPK7, MARVELD3, MAT2B, MBD1, MCM2, MDC1, MDGA2, MECP2, MED7, MEGF11, METAP2, METRN, METTL15, METTL2B, METTL6, MFAP3, MICA, MICAL2, MICU1, MIER1, MINDY1, MLF2,
MLX, MMACHC, MMP24OS, MN1, MON1A, MORC2, MRPL19, MRPL47, MRPS25, MSN, MSX1, MT-CO3, MT-CYB, MT-ND4, MTCH2, MTCL1, MTMR4, MTO1, MTPAP, MTX3, MVB12B, MXD1, MYL9, MYO1C, MYO1D,
MYO9A, NAA11, NACA, NALF2, NAPEPLD, NARS1, NAT16, NBPF15, NCOA5, NDUFAF3, NDUFB4, NDUFS2, NDUFS3, NEU3, NF2, NFIL3, NFYC, NGRN, NHLRC2, NLGN2, NQO2, NSD2, NSL1, NUB1, NUCLEOLIN,
NUDCD1, NUMA1, NUMBL, NUTF2, NXF3, OAS2, OAS3, OAZ1, OPN3, OS9, OSBP, OSBPL10, OTUD4, OTUD7B, PALM, PALM2, PAN3, PAPOLG, PARD6B, PCBP1, PCCB, PCGF1, PCNA, PCNT, PCYT1A,
PDE12, PDE2A, PDE4D, PDRG1, PER1, PEX1, PEX13, PEX19, PFAS, PFKP, PGAP1, PGD, PHF13, PHKA2, PHTF1, PIEZO2, PIK3AP1, PIK3C2A, PIK3C3, PITHD1, PITPNM1, PLCB3, PLEKHO1, PLPP3, PMP22,
PNPLA6, POLE3, POLG, POLR2J, POLR3E, POPDC3, PPARD, PPIB, PPM1B, PPP1R9B, PPP2R1A, PPP4R3A, PPP6C, PRDM1, PRKAB2, PRKAR1A, PRMT7, PRPF39, PRPF40B, PRPS1, PRR12, PRSS53, PRUNE1, PSMB1, PSMB4,
PSMC3, PSMC5, PSMD14, PSMD5, PSMD6, PTK7, PTPRF, PTPRH, PTPRS, PUSL1, RAB11A, RAB11FIP1, RAB3B, RAB3GAP1, RAB40B, RACK1, RAG1, RANBP1, RAP1B, RAPH1, RASSF3, RBM15B, RBM22, RBM23, RECQL,
RERG, RGL2, RGP1, RIC1, RIOX2, RIPK4, RNASEH2B, RNF138, RNF139, RNF167, RNF38, RNF40, RNH1, RNPEPL1, RPF1, RPL14, RPL19, RPL28, RPL3, RPL37A, RPL6, RPL8, RPLP1, RPS15A, RPS17,
RPS27, RPS4X, RRAGB, RREB1, RRP12, RRP9, RRS1, RTN4, RUNX1, RXFP1, S100A14, SACS, SAE1, SAMD4B, SAMSN1, SARM1, SAT1, SBF1, SDHC, SEC14L1, SEMA4A, SEMA6A, SEPHS1, SERTAD2, SET,
SF1, SF3B4, SH2D4A, SH3BP5, SHLD2, SHROOM1, SIPA1L3, SIX3, SLC12A2, SLC25A12, SLC25A13, SLC25A23, SLC25A32, SLC25A5, SLC2A1, SLC35A1, SLC39A14, SLC45A4, SLC7A1, SLFN11, SLIRP, SLMAP, SMARCC1, SMARCE1, SMG9,
SMIM13, SNAI3, SNAP23, SNAPC3, SNAPC5, SNRNP48, SNRPA, SNRPB, SNRPF, SNW1, SNX12, SOAT1, SOBP, SPATA21, SPINT1, SPMAP1, SPRED1, SPRY4, SPTY2D1, SRF, SRPRA, SRSF10, SSH1, ST14, STAG2,
STARD7, STEAP3, STK35, STMN3, STRAP, STT3A, SUN2, SUPT5H, SUV39H1, SYT1, TAB2, TACC3, TADA1, TADA2B, TAF6, TAF9, TAS1R1, TBC1D7, TCAIM, TCF20, TCF3, TENT5C, TET3, TEX30, TFCP2,
TFCP2L1, TFEB, TGFB1I1, THOC3, THUMPD1, TLE2, TLE5, TLR4, TM7SF3, TMBIM6, TMC2, TMED4, TMEM107, TMEM109, TMEM123, TMEM192, TMEM201, TMEM245, TMEM250, TMEM39B, TMEM50B, TMEM64, TMEM69, TMEM94, TNFAIP3,
TNFRSF10D, TNRC18, TNRC6A, TOB2, TOLLIP, TOMM5, TPD52, TPD52L2, TPRKB, TRA2A, TRAP1, TRAPPC1, TRIM28, TRIM32, TRIM59, TRPM6, TSC22D4, TSG101, TSHZ2, TSLIG3A, TSPAN17, TSR2, TTC4, TTC9, TTF1,
TTYH2, TUFM, TWF1, TXLNG, TXNDC11, TXNRD1, TYMS, U2AF2, UAP1, UBAP1, UBE2I, UBE2QL1, UBLCP1, UBN2, UBXN2B, UGP2, UHRF1, ULK3, UNC119, UPF2, UQCC6, UQCR11, USF3, USP25, USP36,
UTP4, VAC14, VARS1, VCL, VCP, VDR, VEZF1, VGLL4, VMA21, VN1R1, VOPP1, VPS11, VPS4B, VPS8, WDR13, WDR76, WDR81, WDR82, XPNPEP1, XPO4, XRRA1, XYLT2, YES1, YPEL2, ZBED6,
ZBTB17, ZBTB25, ZBTB38, ZC3H8, ZDHHC20, ZDHHC5, ZFP36L2, ZFP64, ZFYVE21, ZFYVE26, ZKSCAN1, ZMYM3, ZNF12, ZNF134, ZNF185, ZNF217, ZNF236, ZNF254, ZNF260, ZNF263, ZNF266, ZNF275, ZNF3, ZNF30, ZNF37A,
ZNF384, ZNF431, ZNF449, ZNF473, ZNF503, ZNF518A, ZNF525, ZNF557, ZNF559-ZNF177, ZNF569, ZNF627, ZNF646, ZNF653, ZNF700, ZNF703, ZNF722, ZNF746, ZNF780A, ZNF791, ZNF83, ZNF830, ZNF92, ZSWIM4

Targets supported by PAR-CLIP, qCLASH (1):
- ZFP36 (ZFP36 zinc finger CCCH-type)

Targets supported by qCLASH (5):
EGR1, GAPDH, LRRK1, MARS2, MT-ND4L

microRNA: hsa-miR-33b-5p
